Curated Gene Ontology annotations of one organism
Evidence codes: ISS sequence or structural similarity

ketol-acid reductoisomerase activity (molecular function, GO:0004455)
- ilvC (Ketol-acid reductoisomerase (NADP(+))): enables, ISS

Organism: Buchnera aphidicola (Uroleucon sonchi)
